GO Molecular Function 2018
Organism: Danio rerio
Source: FishEnrichr
Each entry lists genes annotated to a Gene Ontology molecular function.

atp6v1aa, slc12a10, slc12a1, slc12a2, slc12a3 (monovalent inorganic cation transmembrane transporter activity (GO:0015077))
guca1g, guca1aa, guca1ab.1, guca1b, guca1c (cyclase activator activity (GO:0010853))
guca1g, guca1aa, guca1ab.1, guca1b, guca1c (guanylate cyclase regulator activity (GO:0030249))
dera, hoga1, cyp17a2, pdxdc1, sgpl1, cyp17a1 (aldehyde-lyase activity (GO:0016832))
mtmr2, synj1, sacm1la, sacm1lb, mtmr14, inpp5f (phosphatidylinositol monophosphate phosphatase activity (GO:0052744))
chchd4a, ero1a, ero1b, sco2, txndc17, gfer, txndc12, ifi30a (disulfide oxidoreductase activity (GO:0015036))
gclc, fpgs, dph6, gss, ttll6 (acid-amino acid ligase activity (GO:0016881))
gpia, rpia, gpib, mpi, tpi1b, tpi1a, mri1 (intramolecular oxidoreductase activity, interconverting aldoses and ketoses (GO:0016861))
oplah, cad, cps1, zgc:103559, uraha (hydrolase activity, acting on carbon-nitrogen (but not peptide) bonds, in cyclic amides (GO:0016812))
slc9a2, slc9a8, slc9a7, slc9a6a, slc9a6b, nherf1a, slc9a5 (monovalent cation:proton antiporter activity (GO:0005451))
otub1b, otub1a, cops5, ufsp2, cops4, brcc3, usp20, otud6b (ubiquitin-like protein-specific protease activity (GO:0019783))
adprh, ogg1, neil3, dnph1, neil1 (hydrolase activity, hydrolyzing N-glycosyl compounds (GO:0016799))
plekha3, si:ch73-269m23, gltpd2b, cptp, cert1b, cert1a, plekha8, gltpb (ceramide transporter activity (GO:0035620))
rabggtb, fnta, chm, pggt1b, rabggta (protein geranylgeranyltransferase activity (GO:0004661))
sh3bp5lb, sh3bp5la, sh3bp5a, sh3bp5b, prkrip1, smcr8b (kinase inhibitor activity (GO:0019210))
kiss1ra, cysltr2b, ltb4r2b, cysltr2a, ltb4r2a, si:dkey-148a17, ltb4r (leukotriene receptor activity (GO:0004974))
slc25a42, si:ch211-117c9, slc25a17, LOC566378, slc6a8, slc44a4 (organic cation transmembrane transporter activity (GO:0015101))
slc25a48, slc25a47b, slc22a21, slc25a47a, slc25a29 (quaternary ammonium group transmembrane transporter activity (GO:0015651))
slc25a42, nudt9, nudt18, cant1a, si:dkey-6n6, cant1b (nucleoside-diphosphatase activity (GO:0017110))
upf1, snrnp200, supv3l1, mtrex, skic2 (RNA helicase activity (GO:0003724))
psme4a, brdt, brd4, carm1, brd9, psme4b (acetylation-dependent protein binding (GO:0140033))
eif4ba, eif4bb, blm, smarcal1, eif4h, zranb3, recql4, recql (annealing activity (GO:0097617))
mmgt1, mrs2, slc12a10, slc12a1, slc12a2, slc12a3 (metal ion transmembrane transporter activity (GO:0046873))
gdpgp1, pygmb, pygma, pygb, pygl (phosphorylase activity (GO:0004645))
akr1a1a, akr1a1b, akr1b1.1, zgc:110366, zgc:56622, si:dkey-180p18 (aldo-keto reductase (NADP) activity (GO:0004033))
cnga4, cnga1a, cngb3.1, cnga1b, cngb1a, cnga3a, cnga2a, LOC103911065 (intracellular cyclic nucleotide activated cation channel activity (GO:0005221))
nudt3b, nudt3a, nudt4b, nudt12, nudt4a, nudt17, nudt6 (nucleotide diphosphatase activity (GO:0004551))
chpt1, cept1b, cept1a, cdipt, selenoi (CDP-alcohol phosphatidyltransferase activity (GO:0017169))
LOC100535468, taf1, dr1, drap1, taf2 (RNA polymerase II transcription factor activity, TBP-class protein binding (GO:0001132))
rfc5, rfc4, rfc3, rfc2, dscc1, rad17 (protein-DNA loading ATPase activity (GO:0033170))
ttyh3b, ttyh3a, ttyh2l, clca5, ttyh1, ttyh2, clca1 (intracellular chloride channel activity (GO:0061778))
scn1bb, scn1ba, slc30a1a, si:ch211-225p5, slc30a1b, LOC100002134, scn3b (ion channel inhibitor activity (GO:0008200))
samsn1a, samsn1b, shda, shdb, zgc:158464, she (protein phosphorylated amino acid binding (GO:0045309))
cpt1b, cpt2, cpt1ab, cpt1aa, cpt1a2b (O-palmitoyltransferase activity (GO:0016416))
kgd4, ogdhl, dhtkd1, ogdha, ogdhb (oxidoreductase activity, acting on the aldehyde or oxo group of donors, disulfide as acceptor (GO:0016624))
acsm3, acat2, acaa2, acaa1, acat1 (C-acyltransferase activity (GO:0016408))
qpctla, qpctlb, chac2, chac1, qpct (transferase activity, transferring amino-acyl groups (GO:0016755))
man2a2, manba, man2c1, man2a1, man2b2, man2b1 (mannosidase activity (GO:0015923))
msh3, ogg1, rps3, msh2, recql4 (oxidized DNA binding (GO:0032356))
LOC101882338, slc2a6, slc2a8, slc2a13b, slc2a10, slc2a12 (cation:sugar symporter activity (GO:0005402))
